# postsynaptic membrane

Organism: Mus musculus
Source: miEAA, miRPathDB GO Cellular component mature

microRNAs (4):
mmu-miR-142a-5p, mmu-miR-499-5p, mmu-miR-208a-3p, mmu-miR-208b-3p
